Set: POLR1A
Species: Homo sapiens
Database: Enrichr library huMAP
Set type: proteins that physically interact with the named protein or belong to its complex
Resource: http://proteincomplexes.org/

Genes (10):
POLR1D, POLR1B, POLR2E, RRN3, POLR2H, POLR2K, POLR2L, POLR1H, POLR1F, POLR2F
